ZNF382 (zinc finger protein 382)
Homo sapiens, ChEA3 tissue library, prostate

Content: genes co-expressed with the factor in samples of this tissue

Co-expressed genes (300):
ZNF793, ZNF506, ZBTB25, CA5A, C5AR2, ZNF850, MTO1, CACNA1A, KIR3DX1, ZNF713, FAM221A, ZNF554, LRRC57, SAG, SLC35E3, ZNF665, NIBAN3, TSPAN10, FAM227A, TRIM72, RPS6KA5, CYB5R5, GABPB2, RP11-307A17.2, ZNF347,
CRYBB2P1, ZNF891, HYKK, ZNF383, ZNF431, SLC27A5, SLC60A2, ZNF674, PCDHA4, ABRAXAS1, ZNF8, WDR31, WHAMMP3, ZNF70, KLHL6, KIF6, TEX9, ZNF445, ZNF611, ZFP14, HERC2P8, TCF23, HERC2P5, TRMT9B, C4orf36,
TTC7B, RP5-1000K24.2, FCAR, TMEM192, HELB, ZNF268, ZBTB8B, ZNF667, CATSPERG, ZNF774, DRC8, TAF8, TCAF2, RP11-10O17.1, TOGARAM2, MCF2L2, ZNF527, CACNG8, RAD51D, IKZF3, ZNF556, AP4S1, CCDC125, ORC4, RP11-111M22.2,
CHST12, SLC7A14, NANOG, DCDC1, TLCD2, ABCC9, ALG11, ZNF519, CCDC30, HINFP, SLC14A2, OLA1P3, ZNF829, ZNF101, KLRD1, ZNF557, ZNF788P, FAM241A, P2RX5-TAX1BP3, MIPOL1, KLHL33, RPAP2, ACBD7, LRMDA, C2orf81,
ZNF26, RP11-153M7.3, LRCH3, CCDC122, ZNF333, C12orf76, RP11-455G16.1, PTGES3L, AL023806.1, DPY19L2P2, SLFN12L, PAAF1, ZC3H11D, C4BPB, TMEM45A, DLEU1, WDPCP, ANKS4B, ZNF562, ZNF426, CDKL5, SMAD2, CCR4, KYNU, ABCA9,
MBD5, ZKSCAN3, GSG1, KPNA5, KIAA1328, ZNF470, ZNF660, TSLIG3C, ODF2L, ACOT11, KCNE4, COL28A1, WTIP, DMAC2L, ZNF493, SCAI, ZDHHC15, KIAA2012, ZNF670-ZNF695, CTCFL, ZNF200, EYS, ZNF549, RNF125, TRIM73,
PPP5D1P, TMEM266, ZNF568, ZNF37BP, AGO3, GTF2IRD2, ATP10B, ZNF283, STK33, ZNF280D, SFT2D2, PCDHB1, OPHN1, RP11-308D16.2, RP11-551L14.4, ITK, BCAS4, ASB3, C8orf34, ZC3H12D, MPV17L, USP49, BLOC1S6, FSIP2, ZBTB8A,
ATP9B, PEX26, NOPCHAP1, SULT1B1, FGF13, MTRFR, ZNF141, ZSCAN5A, ZNF546, TYW5, GPR155, AC073065.3, ZNF483, HTN1, GYG2P1, DNAL1, SSTR2, PGBD4, CTD-2554C21.2, CATSPER2, RABGAP1L, NEDD4, PARP15, SPEF2, MYO15A,
RP11-286N22.8, PLA2G4C, PCBD2, HLA-DQA1, FRK, SLC24A4, PDE6A, FAM228B, ZNF570, CFAP54, ZNF766, ANKLE1, EFCAB6, ASPA, CTD-2245F17.3, ARL10, ATXN3, CEP112, GADL1, CAPS2, MGAT4C, GPR82, MEFV, XKR9, RILPL1,
SPN, CFAP97D1, TPH2, ZNF234, SLC25A16, HYPK, ORAI2, FAM47E, XKR4, RPP14, ZNF37A, PLEKHA5, GTF2IP7, MDM4, ADAMTSL3, AC156455.2, MORC4, METTL21A, INTU, TBC1D8B, GOLGA8R, ASTN2, HOOK3, L2HGDH, INO80C,
CHRNA7, TSSC2, THAP6, ATP6V0A2, SCAND2P, ZSCAN30, RNFT2, ZNF675, POU5F2, FBXL20, CNKSR3, LINC02210, ZNF233, CLN5, C2CD3, DAPK2, TMEM116, HCAR1, CEP43, AKR1B15, PEAK1, ZNF844, MAGI2, OR7D2, ERVW-1,
B4GALNT2, TMEM182, OR7E94P, GALR1, ZNF169, CYB5R4, SHC4, TBCK, PDZD7, TCTN1, SBF2, IRGQ, MSH5, IYD, GPALPP1, IL12RB1, TMEM212, LRRC74B, REL, ZNF225, MYLK3, C15orf40, PPP2R2B, WHAMMP2, SHISA9
